Gene list: LINC00665
Species: Homo sapiens
Database: Enrichr library lncHUB lncRNA Co-Expression
Set type: genes whose expression correlates most with the named gene across public RNA-seq samples
Resource: https://amp.pharm.mssm.edu/lnchub/

Genes (100):
- KCNK15 (potassium two pore domain channel subfamily K member 15)
- TMEM14B (transmembrane protein 14B)
- PROSER3 (proline and serine rich 3)
- ZNF793 (zinc finger protein 793)
- KLHL14 (kelch like family member 14)
- ZNF579 (zinc finger protein 579)
- ZNF146 (zinc finger protein 146)
- USP21 (ubiquitin specific peptidase 21)
- VPS72 (vacuolar protein sorting 72 homolog)
- ZNF709 (zinc finger protein 709)
- BANF1 (barrier to autointegration nuclear assembly factor 1)
- ZNF565 (zinc finger protein 565)
- ZNF239 (zinc finger protein 239)
- ZNF461 (zinc finger protein 461)
- TMEM179B (transmembrane protein 179B)
- PDCD2L (programmed cell death 2 like)
- LSM14A (LSM14A mRNA processing body assembly factor)
- EHMT2 (euchromatic histone lysine methyltransferase 2)
- AGBL5 (AGBL carboxypeptidase 5)
- ISYNA1 (inositol-3-phosphate synthase 1)
- ZNF43 (zinc finger protein 43)
- ZNF257 (zinc finger protein 257)
- ZNF567 (zinc finger protein 567)
- RPS10 (ribosomal protein S10)
- PBX2 (PBX homeobox 2)
- ZNF492 (zinc finger protein 492)
- LRFN1 (leucine rich repeat and fibronectin type III domain containing 1)
- OST4 (oligosaccharyltransferase complex subunit 4, non-catalytic)
- THAP8 (THAP domain containing 8)
- ZNF85 (zinc finger protein 85)
- ZNF610 (zinc finger protein 610)
- ZNF738 (zinc finger protein 738)
- ZNF503 (zinc finger protein 503)
- ZNF585B (zinc finger protein 585B)
- MEIS1 (Meis homeobox 1)
- RNF5 (ring finger protein 5)
- ZNF93 (zinc finger protein 93)
- PIP5K1A (phosphatidylinositol-4-phosphate 5-kinase type 1 alpha)
- SOX17 (SRY-box transcription factor 17)
- APEX1 (apurinic/apyrimidinic endodeoxyribonuclease 1)
- MRPL3 (mitochondrial ribosomal protein L3)
- E2F5 (E2F transcription factor 5)
- FAM90A1 (family with sequence similarity 90 member A1)
- BCAM (basal cell adhesion molecule (Lutheran blood group))
- RBM38 (RNA binding motif protein 38)
- ZNF529 (zinc finger protein 529)
- ZNF384 (zinc finger protein 384)
- SAMD1 (sterile alpha motif domain containing 1)
- C20orf96 (chromosome 20 open reading frame 96)
- UBAP2L (ubiquitin associated protein 2 like)
- DYRK1B (dual specificity tyrosine phosphorylation regulated kinase 1B)
- ZFP82 (ZFP82 zinc finger protein)
- SAMD4B (sterile alpha motif domain containing 4B)
- ZNF382 (zinc finger protein 382)
- ZNF585A (zinc finger protein 585A)
- PSENEN (presenilin enhancer, gamma-secretase subunit)
- SYNE4 (spectrin repeat containing nuclear envelope family member 4)
- GSK3A (glycogen synthase kinase 3 alpha)
- PTRHD1 (peptidyl-tRNA hydrolase domain containing 1)
- ZNF345 (zinc finger protein 345)
- MEN1 (menin 1)
- IRF2BPL (interferon regulatory factor 2 binding protein like)
- ZNF260 (zinc finger protein 260)
- ZNF726 (zinc finger protein 726)
- ERI3 (ERI1 exoribonuclease family member 3)
- ZNF467 (zinc finger protein 467)
- C2orf68 (chromosome 2 open reading frame 68)
- ZNF90 (zinc finger protein 90)
- NR2F6 (nuclear receptor subfamily 2 group F member 6)
- TMEM69 (transmembrane protein 69)
- CTXN1 (cortexin 1)
- ZNF879 (zinc finger protein 879)
- CEP89 (centrosomal protein 89)
- FAM171A2 (family with sequence similarity 171 member A2)
- ZNF599 (zinc finger protein 599)
- BCL9 (BCL9 transcription coactivator)
- MED26 (mediator complex subunit 26)
- ZNF875 (zinc finger protein 875)
- EMX2 (empty spiracles homeobox 2)
- CHERP (calcium homeostasis endoplasmic reticulum protein)
- SOX12 (SRY-box transcription factor 12)
- ZNF570 (zinc finger protein 570)
- BTF3L4 (basic transcription factor 3 like 4)
- RPP38 (ribonuclease P/MRP subunit p38)
- ZNF568 (zinc finger protein 568)
- ALKBH6 (alkB homolog 6, nucleotide demethylase)
- SARS2 (seryl-tRNA synthetase 2, mitochondrial)
- SAMD10 (sterile alpha motif domain containing 10)
- ZNF566 (zinc finger protein 566)
- MEX3A (mex-3 RNA binding family member A)
- ZNF829 (zinc finger protein 829)
- WT1 (WT1 transcription factor)
- POLR2I (RNA polymerase II subunit I)
- ZNF625-ZNF20 (ZNF625-ZNF20 readthrough (NMD candidate))
- ZNF607 (zinc finger protein 607)
- TGIF2 (TGFB induced factor homeobox 2)
- CLDN6 (claudin 6)
- PARS2 (prolyl-tRNA synthetase 2, mitochondrial)
- ZNF420 (zinc finger protein 420)
- ZMYM3 (zinc finger MYM-type containing 3)
